Organism: Bos taurus
Source: Gene Ontology annotations
Aspect: biological process
Evidence codes: IEA electronic annotation; ISS sequence or structural similarity

Genes annotated directly (1):
- QKI (QKI, KH domain containing RNA binding): involved in, ISS

Genes annotated directly: involved in, IEA (23):
ABHD6, ACOT11, ACTN3, ADAM17, ADAMTS5, ARRDC3, CIDEA, FLCN, FOXC2, IL15, IL18R1, LAMA4, LGR4, NOTCH1, NOVA2, NR1H3, PGAM5, PLCL1, PLCL2, RB1, STK11, TLE3, ZNF423

GO term: negative regulation of cold-induced thermogenesis
Any process that stops, prevents, or reduces the rate of cold-induced thermogenesis.
Identifier: GO:0120163
Parent terms: is a negative regulation of multicellular organismal process; is a regulation of cold-induced thermogenesis
Regulates: negatively regulates cold-induced thermogenesis
